Relations of Homo sapiens PTH2R in MSigDB transcription factor motif sets, through Pathway Commons

PTH2R has its expression controlled by CEBPG; FOXM1.